Organism: Homo sapiens
Source: Enrichr library Rare Diseases GeneRIF ARCHS4 Predictions
Set type: genes associated with a disease
Resource: https://www.ncbi.nlm.nih.gov/gene/about-generif

Genes (200):
G6PC1, CFHR3, SLCO1B1, C4B, CES1, AGXT, AKR1C4, SLC38A3, ASGR1, ADH6, CFHR4, EHHADH, CYP2B6, C4BPA, CYP4F2, SERPIND1, ASGR2, C3P1, HMGCS2, VTN, APOH, ORM2, ALDH4A1, MLXIPL, ABCC2,
C5, SERPINA1, HGFAC, C2, SMLR1, UGT2B10, C8A, HAO1, MST1P2, PIPOX, GBP7, AMDHD1, CYP2D6, ADH1A, F7, ORM1, MASP2, ABCG8, AOX1, PROC, SLC28A1, HPR, SERPINA11, BHMT2, SERPINA5,
CYP2C8, APOA2, CYP4A22, CFH, UGT2B15, CYP2A6, HP, TM4SF5, C2orf72, APOC1, F9, ALB, SLC39A14, SDS, SERPINA10, HGD, TMPRSS6, PLGLB2, FMO5, F11, ACSM5, PLA2G12B, TF, GLYAT, HNF4A,
APOM, RP5-966M1.6, RGN, CPB2, GJB1, CFB, APOB, UGT2B7, AMBP, SERPINF2, FGA, SLC22A1, ITIH1, UGT1A4, HPX, KNG1, APOC3, SLC22A7, ABCC6, PCSK6, FTCD, CPN1, C6, OTC, APOC4-APOC2,
F5, TDO2, BHMT, SLC27A2, DPYS, SLC13A5, HRG, CFHR1, CYP4A11, SULT2A1, SLC2A2, ABCG5, UGT2B4, LRG1, TAT, AHSG, UROC1, UGT1A1, APCS, GYS2, HPD, CYP2C9, A1BG, ADH4, SAA4,
AGXT2, TFR2, PGLYRP2, C3, GLYCTK, FGL1, POR, MBL2, HABP2, ARG1, AGT, APOC2, UGT1A9, APOA5, F12, A2M, PRODH2, GLYATL1, MAT1A, CFHR5, ANG, ACSM2A, AADAC, SERPINC1, RBP5,
ACOT12, ITIH3, RP4-608O15.3, ITIH4, C9, FCN2, SLC25A47, CYP2E1, AFM, SEC16B, MTND4P20, PROS1, F2, PON1, CYP2C18, SERPINA4, ABCB11, BAAT, SLC10A1, INHBC, CFI, ITIH2, FGB, PLG, CYP8B1,
HPN, UGT1A3, MST1, ACSM2B, SERPINA7, F13B, FGG, ABCB4, ANGPTL3, APOF, NR1H4, CFHR2, A1CF, CP, PAH, HSD17B6, NR1I2, ACOX2, HAO2, FMO3, HYAL1, GCKR, RBP4, C4A, C8B

Gene set: Fibrinogen deficiency congenital
